BMS-599626
Homo sapiens, Probes & Drugs

Targets (8):
- CYP2C19 (cytochrome P450 family 2 subfamily C member 19): biochemical pActivity 5.0
- CYP2C9 (cytochrome P450 family 2 subfamily C member 9): biochemical pActivity 4.92
- CYP3A4 (cytochrome P450 family 3 subfamily A member 4): biochemical pActivity 5.36
- EGFR (epidermal growth factor receptor): inhibitor; biochemical pActivity 7.49; cellular pActivity 7.5; drug target
- ERBB2 (erb-b2 receptor tyrosine kinase 2): inhibitor; biochemical pActivity 7.49; cellular pActivity 7.66
- ERBB4 (erb-b2 receptor tyrosine kinase 4): inhibitor; biochemical pActivity 6.72; cellular pActivity 6.72
- KCNH2 (potassium voltage-gated channel subfamily H member 2): cellular pActivity 5.4
- MAP2K5 (mitogen-activated protein kinase kinase 5): biochemical pActivity 5.23
